chromosome 5q deletion syndrome
Mus musculus, Alliance of Genome Resources disease annotations

A chromosomal deletion syndrome characterized by severe macrocytic anemia erythroid hypoplasia in the bone marrow, hypolobated micromegakaryocytes and that has material basis in somatic deletion of 1 allele of the RPS14, MIR145, MIR146A and/or DDX41 genes on chromosome 5q.

Identifier: DOID:0090016
Synonyms: 5q deletion syndrome; 5q- syndrome; 5q- syndrome, refractory macrocytic anemia due to 5q deletion; MYELODYSPLASTIC SYNDROME ASSOCIATED WITH ISOLATED DEL(5Q); myelodysplastic syndrome associated with isolated del(5q) chromosome abnormality
Parent terms: is a chromosomal deletion syndrome; is a macrocytic anemia
Evidence codes: IEA electronic annotation

Associated genes (2):
- Klf1 (Kruppel-like transcription factor 1 (erythroid)): marker via orthology, IEA based on KLF1 (Hsa)
- Rps14 (ribosomal protein S14): implicated via orthology, IEA based on RPS14 (Hsa), rps14 (Dre)
